Organism: Homo sapiens
Source: miEAA, TissueAtlas mature

microRNAs (880):
hsa-let-7a-5p, hsa-let-7b-3p, hsa-let-7b-5p, hsa-let-7c-5p, hsa-let-7d-3p, hsa-let-7d-5p, hsa-let-7e-5p, hsa-let-7f-1-3p, hsa-let-7f-5p, hsa-let-7g-5p, hsa-let-7i-5p, hsa-miR-1-3p, hsa-miR-100-5p, hsa-miR-101-3p, hsa-miR-101-5p, hsa-miR-103a-3p, hsa-miR-106b-5p, hsa-miR-107, hsa-miR-10a-5p, hsa-miR-10b-3p, hsa-miR-10b-5p, hsa-miR-1180-3p, hsa-miR-1181, hsa-miR-1182, hsa-miR-1183,
hsa-miR-1185-1-3p, hsa-miR-1185-2-3p, hsa-miR-1202, hsa-miR-1207-5p, hsa-miR-1208, hsa-miR-122-5p, hsa-miR-1224-5p, hsa-miR-1225-5p, hsa-miR-1226-5p, hsa-miR-1227-3p, hsa-miR-1227-5p, hsa-miR-1228-3p, hsa-miR-1228-5p, hsa-miR-1229-3p, hsa-miR-1229-5p, hsa-miR-122b-3p, hsa-miR-1233-5p, hsa-miR-1234-3p, hsa-miR-1236-3p, hsa-miR-1236-5p, hsa-miR-1237-3p, hsa-miR-1237-5p, hsa-miR-1238-3p, hsa-miR-1238-5p, hsa-miR-124-3p,
hsa-miR-1246, hsa-miR-1247-3p, hsa-miR-1247-5p, hsa-miR-1249-3p, hsa-miR-1250-5p, hsa-miR-125a-3p, hsa-miR-125a-5p, hsa-miR-125b-1-3p, hsa-miR-125b-2-3p, hsa-miR-125b-5p, hsa-miR-126-3p, hsa-miR-126-5p, hsa-miR-1260a, hsa-miR-1260b, hsa-miR-1267, hsa-miR-1268a, hsa-miR-1268b, hsa-miR-127-3p, hsa-miR-1273c, hsa-miR-1275, hsa-miR-1276, hsa-miR-128-3p, hsa-miR-1281, hsa-miR-1285-3p, hsa-miR-1285-5p,
hsa-miR-1288-3p, hsa-miR-129-1-3p, hsa-miR-129-2-3p, hsa-miR-129-5p, hsa-miR-1290, hsa-miR-1295b-3p, hsa-miR-1296-5p, hsa-miR-1299, hsa-miR-1303, hsa-miR-1304-3p, hsa-miR-1305, hsa-miR-1306-3p, hsa-miR-1307-3p, hsa-miR-1307-5p, hsa-miR-130a-3p, hsa-miR-130b-3p, hsa-miR-132-3p, hsa-miR-1321, hsa-miR-1322, hsa-miR-1323, hsa-miR-133a-3p, hsa-miR-133b, hsa-miR-134-5p, hsa-miR-135a-3p, hsa-miR-135a-5p,
hsa-miR-135b-5p, hsa-miR-136-5p, hsa-miR-138-1-3p, hsa-miR-138-2-3p, hsa-miR-139-3p, hsa-miR-139-5p, hsa-miR-140-3p, hsa-miR-140-5p, hsa-miR-141-3p, hsa-miR-142-3p, hsa-miR-142-5p, hsa-miR-143-3p, hsa-miR-143-5p, hsa-miR-144-3p, hsa-miR-145-3p, hsa-miR-145-5p, hsa-miR-1469, hsa-miR-146a-5p, hsa-miR-1470, hsa-miR-1471, hsa-miR-148a-3p, hsa-miR-148b-3p, hsa-miR-149-3p, hsa-miR-149-5p, hsa-miR-150-3p,
hsa-miR-150-5p, hsa-miR-151a-3p, hsa-miR-151a-5p, hsa-miR-151b, hsa-miR-152-3p, hsa-miR-1538, hsa-miR-1539, hsa-miR-154-5p, hsa-miR-155-5p, hsa-miR-1587, hsa-miR-15a-5p, hsa-miR-15b-5p, hsa-miR-16-5p, hsa-miR-17-5p, hsa-miR-181a-5p, hsa-miR-181b-5p, hsa-miR-181c-5p, hsa-miR-181d-5p, hsa-miR-1825, hsa-miR-184, hsa-miR-185-5p, hsa-miR-186-3p, hsa-miR-186-5p, hsa-miR-187-5p, hsa-miR-188-5p,
hsa-miR-18b-3p, hsa-miR-1909-5p, hsa-miR-191-3p, hsa-miR-1910-5p, hsa-miR-1914-3p, hsa-miR-1914-5p, hsa-miR-1915-3p, hsa-miR-1915-5p, hsa-miR-192-5p, hsa-miR-193a-3p, hsa-miR-193a-5p, hsa-miR-193b-3p, hsa-miR-193b-5p, hsa-miR-194-3p, hsa-miR-194-5p, hsa-miR-195-3p, hsa-miR-195-5p, hsa-miR-196a-5p, hsa-miR-196b-5p, hsa-miR-197-3p, hsa-miR-197-5p, hsa-miR-1972, hsa-miR-1973, hsa-miR-1976, hsa-miR-198,
hsa-miR-199a-3p, hsa-miR-199a-5p, hsa-miR-199b-5p, hsa-miR-19a-3p, hsa-miR-19b-3p, hsa-miR-200a-3p, hsa-miR-200a-5p, hsa-miR-200b-3p, hsa-miR-200b-5p, hsa-miR-200c-3p, hsa-miR-202-3p, hsa-miR-204-3p, hsa-miR-204-5p, hsa-miR-206, hsa-miR-20a-5p, hsa-miR-20b-5p, hsa-miR-21-3p, hsa-miR-21-5p, hsa-miR-210-3p, hsa-miR-211-3p, hsa-miR-211-5p, hsa-miR-2114-3p, hsa-miR-2116-3p, hsa-miR-2117, hsa-miR-212-3p,
hsa-miR-214-3p, hsa-miR-215-5p, hsa-miR-218-5p, hsa-miR-219a-5p, hsa-miR-22-3p, hsa-miR-221-3p, hsa-miR-222-3p, hsa-miR-223-3p, hsa-miR-2276-3p, hsa-miR-2277-3p, hsa-miR-2278, hsa-miR-2392, hsa-miR-23a-3p, hsa-miR-23a-5p, hsa-miR-23b-3p, hsa-miR-23c, hsa-miR-24-3p, hsa-miR-2467-3p, hsa-miR-25-3p, hsa-miR-26a-5p, hsa-miR-26b-5p, hsa-miR-27a-3p, hsa-miR-27b-3p, hsa-miR-28-3p, hsa-miR-28-5p,
hsa-miR-2861, hsa-miR-296-5p, hsa-miR-297, hsa-miR-29a-3p, hsa-miR-29a-5p, hsa-miR-29b-1-5p, hsa-miR-29b-3p, hsa-miR-29c-3p, hsa-miR-29c-5p, hsa-miR-301a-3p, hsa-miR-302c-5p, hsa-miR-3064-5p, hsa-miR-30a-3p, hsa-miR-30a-5p, hsa-miR-30b-3p, hsa-miR-30b-5p, hsa-miR-30c-1-3p, hsa-miR-30c-2-3p, hsa-miR-30c-5p, hsa-miR-30d-5p, hsa-miR-30e-3p, hsa-miR-30e-5p, hsa-miR-31-5p, hsa-miR-3121-3p, hsa-miR-3125,
hsa-miR-3127-5p, hsa-miR-3130-3p, hsa-miR-3131, hsa-miR-3132, hsa-miR-3135a, hsa-miR-3135b, hsa-miR-3137, hsa-miR-3138, hsa-miR-3141, hsa-miR-3147, hsa-miR-3148, hsa-miR-3149, hsa-miR-3150b-3p, hsa-miR-3150b-5p, hsa-miR-3154, hsa-miR-3155b, hsa-miR-3156-5p, hsa-miR-3158-3p, hsa-miR-3158-5p, hsa-miR-3160-5p, hsa-miR-3161, hsa-miR-3162-3p, hsa-miR-3162-5p, hsa-miR-3163, hsa-miR-3173-3p,
hsa-miR-3174, hsa-miR-3176, hsa-miR-3177-3p, hsa-miR-3177-5p, hsa-miR-3178, hsa-miR-3180-3p, hsa-miR-3180-5p, hsa-miR-3181, hsa-miR-3184-3p, hsa-miR-3185, hsa-miR-3187-3p, hsa-miR-3187-5p, hsa-miR-3188, hsa-miR-3189-3p, hsa-miR-3189-5p, hsa-miR-3190-3p, hsa-miR-3190-5p, hsa-miR-3194-5p, hsa-miR-3195, hsa-miR-3196, hsa-miR-3197, hsa-miR-3198, hsa-miR-32-3p, hsa-miR-3200-5p, hsa-miR-3202,
hsa-miR-320a-3p, hsa-miR-320b, hsa-miR-320c, hsa-miR-320d, hsa-miR-320e, hsa-miR-324-3p, hsa-miR-324-5p, hsa-miR-326, hsa-miR-328-3p, hsa-miR-330-3p, hsa-miR-331-3p, hsa-miR-335-3p, hsa-miR-337-3p, hsa-miR-338-3p, hsa-miR-338-5p, hsa-miR-339-3p, hsa-miR-33a-5p, hsa-miR-33b-3p, hsa-miR-340-5p, hsa-miR-342-3p, hsa-miR-345-3p, hsa-miR-345-5p, hsa-miR-346, hsa-miR-34a-5p, hsa-miR-34b-5p,
hsa-miR-34c-3p, hsa-miR-3605-5p, hsa-miR-361-3p, hsa-miR-361-5p, hsa-miR-3610, hsa-miR-3614-5p, hsa-miR-3615, hsa-miR-3616-3p, hsa-miR-3617-5p, hsa-miR-362-3p, hsa-miR-3620-3p, hsa-miR-3620-5p, hsa-miR-3621, hsa-miR-3622a-5p, hsa-miR-3622b-3p, hsa-miR-3622b-5p, hsa-miR-363-3p, hsa-miR-3646, hsa-miR-3648, hsa-miR-3650, hsa-miR-3652, hsa-miR-3654, hsa-miR-3659, hsa-miR-365a-3p, hsa-miR-365a-5p,
hsa-miR-365b-5p, hsa-miR-3660, hsa-miR-3663-3p, hsa-miR-3663-5p, hsa-miR-3665, hsa-miR-3667-5p, hsa-miR-3675-3p, hsa-miR-3677-3p, hsa-miR-3678-3p, hsa-miR-3679-3p, hsa-miR-3679-5p, hsa-miR-3680-3p, hsa-miR-3682-3p, hsa-miR-3689a-3p, hsa-miR-3689a-5p, hsa-miR-3689b-3p, hsa-miR-3689f, hsa-miR-3692-5p, hsa-miR-370-3p, hsa-miR-3713, hsa-miR-3714, hsa-miR-371a-5p, hsa-miR-371b-5p, hsa-miR-373-3p, hsa-miR-373-5p,
hsa-miR-374a-5p, hsa-miR-374b-5p, hsa-miR-375-3p, hsa-miR-376a-3p, hsa-miR-376c-3p, hsa-miR-377-3p, hsa-miR-378a-3p, hsa-miR-378a-5p, hsa-miR-378b, hsa-miR-378c, hsa-miR-378d, hsa-miR-378e, hsa-miR-378f, hsa-miR-378g, hsa-miR-378i, hsa-miR-378j, hsa-miR-381-3p, hsa-miR-382-5p, hsa-miR-383-5p, hsa-miR-3907, hsa-miR-3911, hsa-miR-3917, hsa-miR-3922-5p, hsa-miR-3923, hsa-miR-3925-5p,
hsa-miR-3926, hsa-miR-3934-3p, hsa-miR-3934-5p, hsa-miR-3935, hsa-miR-3937, hsa-miR-3938, hsa-miR-3940-3p, hsa-miR-3940-5p, hsa-miR-3944-5p, hsa-miR-3945, hsa-miR-3960, hsa-miR-3972, hsa-miR-409-3p, hsa-miR-421, hsa-miR-422a, hsa-miR-423-3p, hsa-miR-423-5p, hsa-miR-424-3p, hsa-miR-424-5p, hsa-miR-425-3p, hsa-miR-425-5p, hsa-miR-4251, hsa-miR-4253, hsa-miR-4257, hsa-miR-4259,
hsa-miR-4260, hsa-miR-4261, hsa-miR-4265, hsa-miR-4266, hsa-miR-4267, hsa-miR-4269, hsa-miR-4270, hsa-miR-4271, hsa-miR-4274, hsa-miR-4279, hsa-miR-4280, hsa-miR-4281, hsa-miR-4282, hsa-miR-4284, hsa-miR-4286, hsa-miR-429, hsa-miR-4290, hsa-miR-4291, hsa-miR-4294, hsa-miR-4296, hsa-miR-4298, hsa-miR-4299, hsa-miR-4300, hsa-miR-4303, hsa-miR-4304,
hsa-miR-4306, hsa-miR-4307, hsa-miR-4310, hsa-miR-4311, hsa-miR-4312, hsa-miR-4313, hsa-miR-4314, hsa-miR-4315, hsa-miR-4316, hsa-miR-4317, hsa-miR-432-5p, hsa-miR-4322, hsa-miR-4323, hsa-miR-4324, hsa-miR-4326, hsa-miR-4327, hsa-miR-4328, hsa-miR-4421, hsa-miR-4422, hsa-miR-4428, hsa-miR-4429, hsa-miR-4430, hsa-miR-4433a-3p, hsa-miR-4433a-5p, hsa-miR-4436b-3p,
hsa-miR-4436b-5p, hsa-miR-4440, hsa-miR-4441, hsa-miR-4442, hsa-miR-4443, hsa-miR-4444, hsa-miR-4446-3p, hsa-miR-4447, hsa-miR-4449, hsa-miR-4450, hsa-miR-4451, hsa-miR-4455, hsa-miR-4456, hsa-miR-4458, hsa-miR-4462, hsa-miR-4463, hsa-miR-4465, hsa-miR-4466, hsa-miR-4468, hsa-miR-4470, hsa-miR-4472, hsa-miR-4476, hsa-miR-4478, hsa-miR-4481, hsa-miR-4482-3p,
hsa-miR-4483, hsa-miR-4484, hsa-miR-4485-3p, hsa-miR-4486, hsa-miR-4487, hsa-miR-4488, hsa-miR-4489, hsa-miR-4492, hsa-miR-4493, hsa-miR-4494, hsa-miR-4496, hsa-miR-4497, hsa-miR-4499, hsa-miR-449b-3p, hsa-miR-4502, hsa-miR-4505, hsa-miR-4506, hsa-miR-4507, hsa-miR-4508, hsa-miR-4513, hsa-miR-4514, hsa-miR-4515, hsa-miR-4516, hsa-miR-4519, hsa-miR-451a,
hsa-miR-452-5p, hsa-miR-4522, hsa-miR-4526, hsa-miR-4530, hsa-miR-4531, hsa-miR-4533, hsa-miR-4534, hsa-miR-4535, hsa-miR-4538, hsa-miR-4539, hsa-miR-454-5p, hsa-miR-4632-5p, hsa-miR-4633-5p, hsa-miR-4634, hsa-miR-4636, hsa-miR-4638-3p, hsa-miR-4638-5p, hsa-miR-4640-3p, hsa-miR-4640-5p, hsa-miR-4642, hsa-miR-4644, hsa-miR-4646-3p, hsa-miR-4646-5p, hsa-miR-4647, hsa-miR-4648,
hsa-miR-4649-3p, hsa-miR-4651, hsa-miR-4652-3p, hsa-miR-4653-3p, hsa-miR-4654, hsa-miR-4655-3p, hsa-miR-4655-5p, hsa-miR-4656, hsa-miR-4657, hsa-miR-4659a-3p, hsa-miR-4660, hsa-miR-4664-3p, hsa-miR-4665-3p, hsa-miR-4665-5p, hsa-miR-4666b, hsa-miR-4667-3p, hsa-miR-4667-5p, hsa-miR-4668-5p, hsa-miR-4669, hsa-miR-4672, hsa-miR-4673, hsa-miR-4674, hsa-miR-4675, hsa-miR-4676-5p, hsa-miR-4682,
hsa-miR-4685-5p, hsa-miR-4687-3p, hsa-miR-4688, hsa-miR-4689, hsa-miR-4690-5p, hsa-miR-4695-3p, hsa-miR-4695-5p, hsa-miR-4697-3p, hsa-miR-4697-5p, hsa-miR-4698, hsa-miR-4700-3p, hsa-miR-4701-3p, hsa-miR-4701-5p, hsa-miR-4706, hsa-miR-4707-3p, hsa-miR-4707-5p, hsa-miR-4710, hsa-miR-4713-3p, hsa-miR-4714-5p, hsa-miR-4715-5p, hsa-miR-4716-3p, hsa-miR-4716-5p, hsa-miR-4717-3p, hsa-miR-4721, hsa-miR-4723-3p,
hsa-miR-4725-3p, hsa-miR-4725-5p, hsa-miR-4726-5p, hsa-miR-4728-3p, hsa-miR-4728-5p, hsa-miR-4731-3p, hsa-miR-4732-5p, hsa-miR-4733-5p, hsa-miR-4734, hsa-miR-4737, hsa-miR-4738-3p, hsa-miR-4739, hsa-miR-4740-3p, hsa-miR-4740-5p, hsa-miR-4741, hsa-miR-4743-5p, hsa-miR-4745-5p, hsa-miR-4746-3p, hsa-miR-4746-5p, hsa-miR-4748, hsa-miR-4749-3p, hsa-miR-4749-5p, hsa-miR-4750-5p, hsa-miR-4753-5p, hsa-miR-4755-3p,
hsa-miR-4758-3p, hsa-miR-4758-5p, hsa-miR-4762-3p, hsa-miR-4763-3p, hsa-miR-4763-5p, hsa-miR-4767, hsa-miR-4769-3p, hsa-miR-4769-5p, hsa-miR-4773, hsa-miR-4776-5p, hsa-miR-4778-5p, hsa-miR-4783-3p, hsa-miR-4784, hsa-miR-4785, hsa-miR-4786-3p, hsa-miR-4787-3p, hsa-miR-4787-5p, hsa-miR-4788, hsa-miR-4793-3p, hsa-miR-4793-5p, hsa-miR-4800-5p, hsa-miR-483-3p, hsa-miR-483-5p, hsa-miR-484, hsa-miR-485-3p,
hsa-miR-486-5p, hsa-miR-490-3p, hsa-miR-490-5p, hsa-miR-492, hsa-miR-493-3p, hsa-miR-494-3p, hsa-miR-497-5p, hsa-miR-498-5p, hsa-miR-499a-5p, hsa-miR-5001-5p, hsa-miR-5003-3p, hsa-miR-5003-5p, hsa-miR-5006-5p, hsa-miR-5008-3p, hsa-miR-5008-5p, hsa-miR-500a-3p, hsa-miR-500a-5p, hsa-miR-500b-5p, hsa-miR-501-5p, hsa-miR-5010-3p, hsa-miR-5010-5p, hsa-miR-503-3p, hsa-miR-505-3p, hsa-miR-508-5p, hsa-miR-5088-5p,
hsa-miR-5090, hsa-miR-5093, hsa-miR-5100, hsa-miR-512-3p, hsa-miR-513a-3p, hsa-miR-513a-5p, hsa-miR-513b-5p, hsa-miR-513c-5p, hsa-miR-514b-5p, hsa-miR-516a-5p, hsa-miR-516b-5p, hsa-miR-5187-5p, hsa-miR-5188, hsa-miR-5189-5p, hsa-miR-518a-5p, hsa-miR-518b, hsa-miR-518c-5p, hsa-miR-5190, hsa-miR-5194, hsa-miR-5195-3p, hsa-miR-5195-5p, hsa-miR-5196-3p, hsa-miR-5196-5p, hsa-miR-519e-5p, hsa-miR-520b-3p,
hsa-miR-520c-3p, hsa-miR-520d-3p, hsa-miR-520e-3p, hsa-miR-520f-3p, hsa-miR-525-5p, hsa-miR-526b-3p, hsa-miR-526b-5p, hsa-miR-539-5p, hsa-miR-542-5p, hsa-miR-545-3p, hsa-miR-548ae-3p, hsa-miR-548ai, hsa-miR-548aj-3p, hsa-miR-548am-5p, hsa-miR-548ap-3p, hsa-miR-548aq-5p, hsa-miR-548az-5p, hsa-miR-548c-3p, hsa-miR-548d-5p, hsa-miR-548f-3p, hsa-miR-548q, hsa-miR-548x-3p, hsa-miR-548y, hsa-miR-550a-3-5p, hsa-miR-550a-5p,
hsa-miR-550b-2-5p, hsa-miR-551b-3p, hsa-miR-551b-5p, hsa-miR-557, hsa-miR-5571-5p, hsa-miR-5572, hsa-miR-5580-3p, hsa-miR-5581-5p, hsa-miR-5584-5p, hsa-miR-5585-3p, hsa-miR-5585-5p, hsa-miR-5587-5p, hsa-miR-561-5p, hsa-miR-563, hsa-miR-564, hsa-miR-5684, hsa-miR-5685, hsa-miR-5696, hsa-miR-5698, hsa-miR-5700, hsa-miR-5703, hsa-miR-5708, hsa-miR-572, hsa-miR-5739, hsa-miR-574-3p,
hsa-miR-574-5p, hsa-miR-575, hsa-miR-5787, hsa-miR-583, hsa-miR-584-5p, hsa-miR-590-5p, hsa-miR-595, hsa-miR-596, hsa-miR-601, hsa-miR-602, hsa-miR-605-5p, hsa-miR-6068, hsa-miR-6069, hsa-miR-6073, hsa-miR-6074, hsa-miR-6075, hsa-miR-6076, hsa-miR-6081, hsa-miR-6083, hsa-miR-6084, hsa-miR-6085, hsa-miR-6086, hsa-miR-6088, hsa-miR-6089, hsa-miR-6090,
hsa-miR-610, hsa-miR-6124, hsa-miR-6125, hsa-miR-6126, hsa-miR-6127, hsa-miR-6129, hsa-miR-613, hsa-miR-6130, hsa-miR-6131, hsa-miR-6132, hsa-miR-6133, hsa-miR-614, hsa-miR-615-3p, hsa-miR-616-3p, hsa-miR-6165, hsa-miR-617, hsa-miR-622, hsa-miR-623, hsa-miR-625-3p, hsa-miR-628-3p, hsa-miR-629-3p, hsa-miR-630, hsa-miR-631, hsa-miR-632, hsa-miR-634,
hsa-miR-636, hsa-miR-638, hsa-miR-640, hsa-miR-642a-3p, hsa-miR-642b-3p, hsa-miR-648, hsa-miR-650, hsa-miR-6500-3p, hsa-miR-6500-5p, hsa-miR-6503-3p, hsa-miR-6503-5p, hsa-miR-6507-3p, hsa-miR-6507-5p, hsa-miR-6508-5p, hsa-miR-6509-5p, hsa-miR-6510-5p, hsa-miR-6511a-3p, hsa-miR-6511a-5p, hsa-miR-6511b-3p, hsa-miR-6511b-5p, hsa-miR-6512-5p, hsa-miR-6515-3p, hsa-miR-6515-5p, hsa-miR-652-5p, hsa-miR-654-5p,
hsa-miR-659-3p, hsa-miR-660-3p, hsa-miR-660-5p, hsa-miR-662, hsa-miR-663a, hsa-miR-664a-3p, hsa-miR-664b-3p, hsa-miR-664b-5p, hsa-miR-665, hsa-miR-670-5p, hsa-miR-671-5p, hsa-miR-6716-3p, hsa-miR-6716-5p, hsa-miR-6717-5p, hsa-miR-6718-5p, hsa-miR-6722-3p, hsa-miR-6724-5p, hsa-miR-7-5p, hsa-miR-708-5p, hsa-miR-711, hsa-miR-718, hsa-miR-758-5p, hsa-miR-760, hsa-miR-762, hsa-miR-765,
hsa-miR-766-3p, hsa-miR-766-5p, hsa-miR-767-3p, hsa-miR-769-3p, hsa-miR-769-5p, hsa-miR-770-5p, hsa-miR-873-3p, hsa-miR-874-3p, hsa-miR-877-5p, hsa-miR-885-5p, hsa-miR-887-3p, hsa-miR-892b, hsa-miR-9-3p, hsa-miR-9-5p, hsa-miR-92a-3p, hsa-miR-92b-3p, hsa-miR-93-5p, hsa-miR-933, hsa-miR-936, hsa-miR-937-3p, hsa-miR-937-5p, hsa-miR-939-3p, hsa-miR-939-5p, hsa-miR-940, hsa-miR-96-5p,
hsa-miR-98-3p, hsa-miR-98-5p, hsa-miR-99a-5p, hsa-miR-99b-3p, hsa-miR-99b-5p

microRNA set: stomach
